Organism: Homo sapiens
Source: miEAA, miRPathDB GO Biological process mature

microRNAs (4):
- hsa-let-7a-2-3p
- hsa-let-7g-3p
- hsa-miR-374c-3p
- hsa-miR-615-3p

microRNA set: positive regulation of nuclease activity
